attention deficit hyperactivity disorder
Drosophila melanogaster, Alliance of Genome Resources disease annotations

A specific developmental disorder that is characterized by co-existence of attentional problems and hyperactivity, with each behavior occurring infrequently alone and symptoms starting before seven years of age.

Identifier: DOID:1094
Synonyms: ADHD; attention deficit disorder; attention deficit disorders; attention deficit disorder with hyperactivity; attention deficit hyperactivity disorders; hyperactivity of childhood
Parent terms: is a Attention Deficit and Disruptive Behavior Disorders
Evidence codes: IEA electronic annotation

Associated genes (39):
- 5-HT1A (5-hydroxytryptamine (serotonin) receptor 1A): implicated via orthology, IEA based on HTR1B (Hsa)
- 5-HT1B (5-hydroxytryptamine (serotonin) receptor 1B): implicated via orthology, IEA based on HTR1B (Hsa)
- Appl (beta amyloid protein precursor-like): implicated via orthology, IEA based on APP (Hsa)
- Argp (Arginine phosphatase): implicated via orthology, IEA based on ACP1 (Hsa)
- brun (brunelleschi): implicated, CEA (P{GD5423}unspecified) PMID:32046534
- Cdk5alpha (Cdk5 activator-like protein): implicated via orthology, IEA based on Cdk5r1 (Mmu)
- CG11658 (uncharacterized protein): implicated, CEA (P{EPgy2}CG11658<EY10315>) PMID:31849056; CEA (P{GSV7}GS22038) PMID:31849056
- CG13950 (uncharacterized protein): marker via orthology, IEA based on Lgals3 (Rno)
- CG14297 (uncharacterized protein): implicated via orthology, IEA based on ACP1 (Hsa)
- CG2765 (uncharacterized protein): implicated via orthology, IEA based on Thrsp (Mmu)
- CG7560 (uncharacterized protein): implicated via orthology, IEA based on MTHFR (Hsa)
- Cirl (Calcium-independent receptor for alpha-latrotoxin): implicated, CEA (P{KK108383}unspecified) PMID:25962619; CEA (P{TRiP.JF02674}unspecified) PMID:25962619 | implicated via orthology, IEA based on Adgrl3 (Mmu)
- DAT (Dopamine transporter): implicated, CEA (P{KK100046}unspecified) PMID:25962619 | implicated via orthology, IEA based on SLC6A3 (Hsa), Slc6a3 (Mmu)
- dco (discs overgrown): implicated via orthology, IEA based on Csnk1d (Mmu)
- Dop1R1 (Dopamine 1-like receptor 1): implicated via orthology, IEA based on DRD5 (Hsa)
- FoxP (Forkhead box P): implicated via orthology, IEA based on FOXP2 (Hsa)
- Gbeta5 (G protein beta subunit 5): implicated via orthology, IEA based on GNB5 (Hsa)
- Git (G protein-coupled receptor kinase interacting ArfGAP): implicated via orthology, IEA based on GIT1 (Hsa), Git1 (Mmu)
- Hmgcr (HMG Coenzyme A reductase): implicated via orthology, IEA based on HMGCR (Hsa)
- IRSp53 (Insulin receptor substrate 53 kDa): implicated via orthology, IEA based on BAIAP2 (Hsa)
- Mef2 (Myocyte enhancer factor 2): implicated, CEA (P{GD5039}unspecified) PMID:32046534
- nAChRalpha3 (nicotinic Acetylcholine Receptor alpha3): implicated via orthology, IEA based on Chrnb2 (Mmu)
- Nf1 (Neurofibromin 1): implicated, CEA (P{KK101909}unspecified) PMID:26896440; CEA (P{KK101909}unspecified) PMID:25962619
- Nmdar2 (NMDA receptor 2): marker via orthology, IEA based on Grin2b (Rno)
- Octalpha2R (alpha2-adrenergic-like octopamine receptor): implicated via orthology, IEA based on ADRA2A (Hsa)
- per (period): implicated via orthology, IEA based on Per1 (Mmu), per1b (Dre)
- phr6-4 ((6-4)-photolyase): implicated via orthology, IEA based on Cry1 (Mmu)
- primo-1 (primo-1): implicated via orthology, IEA based on ACP1 (Hsa)
- primo-2 (primo-2): implicated via orthology, IEA based on ACP1 (Hsa)
- Ptr (Patched-related): implicated via orthology, IEA based on Ptchd1 (Mmu)
- SerT (Serotonin transporter): implicated via orthology, IEA based on SLC6A4 (Hsa)
- shg (shotgun): implicated via orthology, IEA based on CDH2 (Hsa)
- Snap24 (Synaptosomal-associated protein 24kDa): implicated via orthology, IEA based on Snap25 (Mmu)
- Snap25 (Synaptosomal-associated protein 25kDa): implicated via orthology, IEA based on Snap25 (Mmu)
- spg (sponge): implicated via orthology, IEA based on DOCK3 (Hsa)
- Tbh (Tyramine beta hydroxylase): implicated via orthology, IEA based on DBH (Hsa)
- TkR99D (Tachykinin-like receptor at 99D): implicated via orthology, IEA based on Tacr1 (Mmu)
- Trhn (Tryptophan hydroxylase neuronal): implicated via orthology, IEA based on TPH2 (Hsa); IEA based on TPH1 (Hsa)
- Vps4 (Vacuolar protein sorting 4): implicated, CEA (P{TRiP.HM04061}unspecified) PMID:27001827
